Organism: Homo sapiens
Source: UniBind robust binding sites (part 8 of 11)
Method: ChIP-seq peaks with a well-placed motif match, within 1000 bases of a transcription start site; from most of the collection's experiments

Genes with a site, most supported first, continued:
CBLN2, ENSG00000263958, ENSG00000279397, SPMAP2, AC010641.2, C2CD4C, PALM, ENSG00000279488, APC2, AC005256.1, ATP8B3, AC012615.5, ENSG00000267063, ZNF556, CELF5, TEKTIP1, NMRK2, TMIGD2, LOC105372253, RFX2-AS1, ENSG00000267299, ENSG00000269711, PRR36, FBN3, ZNF426,
ZNF426-DT, C3P1, MIR1238, MIR6886, ANGPTL8, ELAVL3, ZNF491, AC008543.5, ZNF433, ZNF20, ENSG00000213297, ZNF625, ZNF799, ENSG00000268744, ZNF709, ENSG00000269755, WDR83OS, ENSG00000269590, AC007787.1, CLEC17A, CYP4F36P, ENSG00000279198, ENSG00000289333, ENSG00000290070, AC024075.1,
AC010319.5, CIST1, CRLF1, ENSG00000269019, TSSK6, NDUFA13, ENSG00000258674, ENSG00000259242, ZNF101, ZNF724, ENSG00000283403, LOC100420587, RN7SL340P, VSTM2B-DT, VSTM2B, ENSG00000289187, TDRD12, AC008736.2, SLC7A9, CEP89, FAAP24, GPATCH1, AC008738.2, CHST8, LINC01531,
ENSG00000288731, ENSG00000289246, HSPB6, RN7SL402P, ALKBH6, ENSG00000248101, LOC101927572, ZFP14, ZNF383, ZNF571-AS1, WDR87BP, C19orf33, PSMD8, GGN, SPRED3, MAP4K1-AS1, ENSG00000267375, LGALS7, CCER2, IFNL4P1, PAF1, MED29, SELENOV, TTC9B, PRX,
AC011462.4, LYPD4, DMRTC2, LIPE, ZNF230, ZNF230-DT, ZNF225, ZNF234, ENSG00000289428, ZNF227, ZNF233, APOC1P1, APOC2, ENSG00000242675, MIR330, FBXO46, CCDC8, PNMA8B, FKRP, AC073548.2, SULT2A1, GRIN2D, SULT2B1, FUT2, IZUMO1,
CPT1C, NAPSB, ASPDH, SMIM47, KLK11, ZNF578, AC010332.3, ZNF611, ZNF28, ZNF160, AC245884.1, AC245884.9, AC245884.8, ENSG00000267706, SMIM17, ZNF416, ZNF132, ENSG00000269473, UBE2M, LINC01875, SNTG2, SNTG2-AS1, MYT1L, ENSG00000289941, AC018685.3,
LOC101929510, AC007463.1, ENSG00000242136, ENSG00000243491, AC104794.4, CYS1, FLJ33534, CIMIP5, AC099344.2, AC009486.1, LRATD1, GACAT3, AC098828.2, ENSG00000290108, GDF7, APOB, ENSG00000235497, RPS13P4, POMC, ENSG00000235072, ENSG00000286707, DRC1, FNDC4, MRPL33, ENSG00000277035,
YIPF4, ENSG00000285925, LINC02613, GALM, ARHGEF33, LOC375196, ENSG00000227028, ENSG00000288992, LINC01819, ABCG5, ABCG8, ENSG00000276229, ENSG00000277311, ENSG00000279254, ENSG00000239332, ENSG00000288986, LINC01800, VTRNA2-2P, ENSG00000226819, MEIS1-AS2, APLF, FBXO48, ENSG00000283586, ENSG00000235035, ENSG00000289327,
EXOC6B, WBP1, AC068616.3, RETSAT, ELMOD3, RNU1-38P, CHMP3-AS1, FAHD2A, ENSG00000291176, FAM178B, ZAP70, RFX8, LOC105373514, ENSG00000233639, ROSSALIND, AC005040.2, GCC2, SEPTIN10, AC108463.2, MERTK, RGPD8, PAX8-AS1, ENSG00000279957, ENSG00000236255, EPB41L5,
LINC01101, AC067960.1, MYO7B, AMMECR1L, SMIM39, GPR39, ENSG00000287463, RAB3GAP1, ENSG00000289974, LINC02631, AC092620.2, AC013437.1, ENSG00000287115, LOC124900532, RNU6-601P, GALNT13, MTND5P30, MTND4P28, LOC107985953, ACVR1, LINC02478, TBR1, SLC38A11, ENSG00000236107, ENSG00000238259,
LRP2, PPIG, AC007405.4, ENSG00000230104, LINC01305, CIRSR, SCRN3, CHRNA1, RBM45, RN7SKP179, HECW2-AS1, CD28, ENSG00000225216, INO80D, CREB1, AC083900.1, SMARCAL1, ENSG00000235042, CYP27A1, LINC01494, FEV, STK16, INHA, STK11IP, KCNE4,
NYAP2, AC062015.1, COL4A4, COL4A3, RNA5SP121, DAW1, ENSG00000183514, SP140, GCSIR, NMUR1, ENSG00000275157, NGEF, INPP5D, AC013726.1, USP40, ENSG00000279809, ENSG00000279218, AC097713.3, AGAP1-IT1, LINC02991, AC093802.2, KIF1A, AGXT, UICLM, LOC105373973,
FAM240C, AL110114.1, SIRPB2, UBOX5-AS1, ENSG00000182621, BTBD3-AS1, LOC102606466, AL133331.1, RPL17P1, ENSG00000243810, RN7SL690P, RPL24P2, KIZ, NKX2-2, ENSG00000289431, LINC00261, AL157413.1, FAM182A, ENSG00000227195, ENSG00000282995, MYLK2, RNU1-94P, KIF3B, ENSG00000287850, BPIFB2,
ASIP, ITCH, ENSG00000289720, PROCR, ENSG00000232406, AL359555.1, ENSG00000233711, SNX21, SLC12A5-AS1, RPL13P2, ENSG00000215452, SLC2A10, ENSG00000289895, AL354813.1, LINC00494, SNAP23P1, STAU1, LINC01524, TSHZ2, ENSG00000235415, RN7SL170P, ZBP1, LINC01742, AL035250.1, CDH4,
ENSG00000275437, NTSR1, COL9A3, CHRNA4, KCNQ2, ZBTB46, HSPA13, ENSG00000288555, AP001172.2, MIR155, MIR4759, ADAMTS5, MAP3K7CL, ENSG00000230323, RNA5SP490, LOC101928107, LOC124905013, AP000317.1, ENSG00000223741, ENSG00000235888, ENSG00000288266, ENSG00000232608, DSCAM, UMODL1-AS1, AP001628.2,
ENSG00000237864, AP001062.3, ENSG00000228709, KRTAP10-5, KRTAP10-8, KRTAP10-11, KRTAP12-2, KRTAP12-1, LINC00163, PICSAR, BX322557.1, LINC00316, LINC01694, AJ011931.2, COL6A1, AP000547.3, TPTEP1, CECR3, AC016026.2, TMEM191B, ENSG00000271275, CLDN5, ENSG00000289946, ENSG00000236540, SNORA77B,
MIR1286, ENSG00000285314, SLC7A4, ENSG00000291240, IGLVI-70, ENSG00000228161, ENSG00000224465, IGLV9-49, AC244250.1, IGLV3-21, ENSG00000289120, ENSG00000234928, ENSG00000224277, UPB1, ADORA2A-AS1, LHFPL7, CRYBB2, LOC105372969, IGLL3P, ENSG00000231933, CCDC117, CABP7, CABP7-DT, ZMAT5, UQCR10,
ASCC2, ENSG00000279699, SF3A1, CCDC157, TIMP3, LARGE-AS1, ENSG00000232081, LARGE1-AS1, APOL6, APOL1, AL022313.2, C1QTNF6, CYTH4, GALR3, PICK1, TMEM184B, ENSG00000228620, AL021707.8, ENSG00000272834, ENSG00000227370, SERHL2, A4GALT, PNPLA5, LINC00229, FBLN1,
MIR3619, PKDREJ, ENSG00000230634, BX284656.1, BX284656.2, TAFA5, NHIP, AL031593.1, AL022328.3, ENSG00000273137, ENSG00000289947, CNTN4, ENSG00000288831, LRRN1, ENSG00000227110, AC034187.1, SSUH2, FANCD2, ENSG00000291078, GHRL, ENSG00000224771, AC027129.1, LINC00690, KAT2B, RNU6-922P,
ENSG00000289130, NEK10, AC099535.2, STAC, RN7SKP227, ITGA9, MYD88, ZNF621, ENSG00000232354, GASK1A, LARS2, UCN2, USP19, TRAIP, ACTL11P, ENSG00000232352, LOC101928965, RNA5SP132, GPR62, ENSG00000280003, ITIH3, ITIH4, MIR8064, SELENOK, ENSG00000289063,
ARL6IP5, FRMD4B, AC112219.2, AC104435.2, ROBO2, ENSG00000239445, TMEM45A, ENSG00000232830, SENP7, CBLB, ENSG00000288848, ENSG00000279277, RETNLB, LINC00488, AC063923.2, ENSG00000240766, BTLA, CFAP44, GSK3B, FBXO40, ILDR1, CD86, SNX4, AC063919.1, LOC124906280,
LINC01471, BCL2L12P1, AC010207.1, SOX14, FOXL2, FOXL2NB, AC110716.1, SPSB4, PAQR9-AS1, CP, TM4SF1, ERICH6, ERICH6-AS1, IFT80, BCHE, ENSG00000244039, CLDN11, ENSG00000285218, SLC7A14, TNIK, ENSG00000279673, NLGN1, LOC124900562, PIK3CA-DT, DNAJC19,
ENSG00000241098, ENSG00000233885, ABCC5-AS1, ECE2, DGKG, KNG1, RTP4, CCDC50, GP5, ENSG00000289747, LINC00885, NAA50P2, SENP5, ENSG00000289446, MELTF, ENSG00000289828, PIGG, TMEM271, NEUID, ENSG00000215367, AC147067.1, ENSG00000286900, ENSG00000286176, S100P, ENSG00000279859,
ENSG00000245468, SORCS2, HTRA3, CPZ, SLC2A9-AS1, ENSG00000283219, KCNIP4, ENSG00000250039, TBC1D19, PCDH7, AC093746.1, NWD2, GABRB1, ZAR1, LNX1, ADGRL3, EPHA5, EPHA5-AS1, UGT2B4, SLC4A4, ADAMTS3, PF4V1, CXCL3, PARM1-AS1, SHROOM3,
LOC101928893, FGF5, AC104063.1, RN7SKP248, BANK1, ENSG00000251309, ENSG00000224207, AC004053.1, DKK2, ENSG00000243280, AC106864.1, METTL14, METTL14-DT, QRFPR, TRPC3, TRPC3-AS1, ENSG00000289869, SMARCA5, EDNRA, TMEM184C, ENSG00000251298, ENSG00000251455, GATB, TLR2P1, AC096736.1,
RAPGEF2, DDX60L, AC080188.1, VEGFC, AC079766.1, ENSG00000249096, LINC01093, ZFP42, FRG1, FRG1-DT, TERLR1, MIR6075, ENSG00000250529, LINC01018, CFAP90, ENSG00000279979, ENSG00000278865, NENFP3, OTULINL, ENSG00000250247, GUSBP1, PURPL, PDZD2, RNU6-1079P, MTMR12,
C9, PLCXD3, ENSG00000289206, AC008875.1, ENSG00000249069, ESM1, CDC20B, MIR449C, LOC101928505, RGS7BP, ENSG00000269961, CD180, GTF2H2C, CARTPT, ENSG00000288883, AC116337.4, THBS4-AS1, MIR9-2, MEF2C-AS2, AC104123.1, SLCO4C1, TMEM232, TSLP, RNU2-49P, LVRN,
SNCAIP, ENSG00000249112, MEGF10, MEGF10-DT, ENSG00000290020, ACSL6, ENSG00000231585, ENSG00000281938, LEAP2, AC010307.3, EPIST, ENSG00000277859, AC113361.1, IK, NDUFA2, MIR3655, WDR55, AC005609.5, PCDHA13, ENSG00000278901, PCDHB2, PCDHB3, PCDHGB1, AC005618.3, HMHB1,
ARHGEF37, ENSG00000253852, PDGFRL2P, GRIA1, HAND1, MIR378H, LSM11, ENSG00000244331, AC025437.4, AC025437.5, AC025437.3, AC025437.1, LINC01932, FABP6, GABRB2, ENSG00000279739, LCP2, ENSG00000289731, AC113391.2, AACSP1, AC109479.3, MAML1, ENSG00000285865, GFPT2, RPL13P10,
AC008443.3, AL512308.1, ENSG00000289842, AL445309.1, KU-MEL-3, AL031123.2, SMIM13, NEDD9, LOC100130357, MIR4639, ENSG00000289097, MBOAT1, ENSG00000287483, AL133268.3, SLC17A2, H1-2, H2AC6, H4C4, H1-3, H2BC9, H3C7, BTN2A1, ZNF184, AL021918.5, CD83P1,
AL358933.1, SCAND3-AS1, ENSG00000204709, ENSG00000227262, HLA-K, ENSG00000288805, HLA-C, ENSG00000228432, AL671883.3, ABHD16A, ENSG00000244255, TNXB, LINC01016, KRT18P9, BRPF3, ETV7, PI16, BICRAL, LINC01512, ENSG00000231881, MYMX, MIR4647, TMEM151B, LOC100505985, ENSG00000146147,
KHDRBS2, SCAT8, EYS, SLC25A6P6, LINC00472, LOC100422453, HTR1B, MEI4, IRAK1BP1, AL359715.1, ENSG00000279022, DOP1A, ENSG00000213204, CFAP206, RN7SKP110, ENSG00000289081, GRIK2, ENSG00000284999, RNU6-117P, ENSG00000276620, Z95118.2, LOC105377940, FYN-DT, TUBE1, FAM229B,
TSPYL1, FAM162B, LOC124901391, RNF217-AS1, ENSG00000286299, CENPW, RSPO3, ENSG00000289190, ARHGAP18, AL583803.1, SMLR1, VNN1, OLIG3, UTRN, ENSG00000236591, LOC124901426, RAET1L, SYNE1, MTRF1L, ENSG00000213076, SLC22A3, LOC112267969, LOC124901457, Z97205.2, C6orf118,
TBXT, LNCDAT, LINC02487, LOC441179, LOC101929614, LOC102724511, LOC105378153, ENSG00000227508, LOC116435278, COX19, MAD1L1, ENSG00000283991, MIR589, RPL9P19, AC004160.1, AC006482.1, GPNMB, RPS2P32, MIR148A, AC010719.1, SKAP2, HOXA-AS3, HOXA3, ENSG00000272801, ENSG00000273433,
HOXA9, HOXA10-AS, HOXA10-HOXA9, CHN2, ENSG00000235669, ENSG00000225264, DPY19L2P3, NEUROD6, AC008080.3, ENSG00000270889, TRGV9, TRG-AS1, ENSG00000290107, AC004869.2, C7orf57, DDC, LINC01446, EGFR-AS1, AC099681.2, ENSG00000227910, ENSG00000287588, ZNF680, ZNF107, ZNF138, ERV3-1,
CALN1, ENSG00000277072, ENSG00000289346, ENSG00000290833, CCL24, CCDC146, ENSG00000214439, ENSG00000291121, ENSG00000233491, HGF, PCLO, RBM48, HEPACAM2, PON3, ENSG00000290101, DLX5, ZSCAN21, TRAPPC14, TSC22D4, LRCH4, FBXO24, PCOLCE, PCOLCE-AS1, MOGAT3, CLDN15,
MIR4467, POLR2J3-UPK3BL2, POLR2J3, POLR2J2, POLR2J2-UPK3BL1, SLC26A5, SLC26A5-AS1, LHFPL3, RINT1, CCDC71L, AC004917.1, LINC01392, LSM8, RNA5SP241, PTPRZ1, TNPO3, TPI1P2, ENSG00000241102, MIR96, MIR183, ENSG00000274500, LRGUK, TRIM24, AC004918.4, SSBP1,
WEE2-AS1, OR9A4, ENSG00000242736, TMEM139, CASP2, ENSG00000231840, RNY3, ZNF777, SSPOP, GIMAP1, GIMAP1-GIMAP5, GIMAP5, AC010973.2, NUB1, ENSG00000214106, AC099552.3, ENSG00000278998, LOC105375587, ENSG00000229365, MIR595, ZNF596, ENSG00000223508, AC004908.2, AC100810.3, AC019257.9,
PRSS51, RP1L1, MIR1322, FAM167A-AS1, BLK, FAM86B1, AC145124.1, RNU6-842P, FGF17, CCAR2, RHOBTB2-AS1, CHILL1, LOXL2-AS1, LOXL2, NKX3-1, AC107373.2, NEFL, NUGGC, RBPMS, RBPMS-AS1, DUSP26, LINC01605, ENSG00000233170, AC048387.1, ENSG00000234713,
ASNSP1, ENSG00000248347, ENSG00000253817, ENSG00000289275, OPRK1, ENSG00000270980, SDCBP, AC105150.1, TOX-DT, TOX, AC068389.2, AC022182.2, CLVS1, BHLHE22, TRIM55, CRH, ENSG00000285655, TCF24, PREX2, ENSG00000247570, AC087627.1, PKIA-AS1, ENSG00000285744, STMN2, CALB1,
MIR8084, ENSG00000253429, MIR3150BHG, MIR3150A, MIR3150B, RPS23P1, SNX31, AP001330.1, FZD6, LOC105369147, TNFRSF11B, TBC1D31, AC135166.1, KLHL38, AC100871.2, TYW2, LOC105375743, CASC11, ENSG00000254275, LOC124902027, ADCY8, OC90, ENSG00000280035, LINC00051, AC067930.3,
GSDMD, TSSK5P, AC084125.3, ZNF16, ZNF252P-AS1, ZNF252P, DMRT2, AL137071.1, AL137017.1, TTC39B, LINC03041, HAUS6, KLHL9, KCTD10P1, AQP7, DCTN3, ARID3C, CREB3, TLN1, AL133410.2, SPAG8, ENSG00000288571, FRMPD1, RNU6-765P, LOC105376060,
ENSG00000278077, ENSG00000288225, ENSG00000184523, AL512625.2, ADGRF5P1, FAM88B, LERFS, ENSG00000232815, ENSG00000289159, ENSG00000224825, PCSK5, AL161447.2, C9orf153, AL390791.1, SPTLC1, SLC71A2, SLC71A3P, MIR6854, TBC1D2, GABBR2, ENSG00000229338, COL15A1, ENSG00000270412, RN7SL794P, ENSG00000277465,
ALDOB, ENSG00000270982, GRIN3A, ENSG00000226825, RPL31P43, LOC100288416, RNU6-984P, SHOC1, BSPRY, HDHD3, KIF12, ENSG00000234692, PAPPA, AL513122.2, PDCL, MIR600, AL589923.1, LOC101929116, AL162391.1, LMX1B-DT, LMX1B, DENRP4, CFAP157, SPOUT1, AL353803.5,
ENSG00000224988, HMCN2, AL157938.2, ENSG00000226987, SNORD62A, ADAMTS13, ADAMTSL2, AC002101.1, DBH-AS1, ENSG00000232355, FCN2, SOHLH1, NACC2, PTGDS, ENSG00000284341, LINC00685, P2RY8, ENSG00000289620, ENSG00000169084, ZBED1, HADHBP1, NLGN4X, AC003685.1, EGFL6, ENSG00000237836,
BCLAF3, ENSG00000289472, PCYT1B, ENSG00000233928, AL591378.1, TMEM47, CFAP47, LANCL3, H2AL3, AL592164.1, INE1, USP11, ZNF182, SPACA5, TBC1D25, ENSG00000279155, ENSG00000288053, PAGE5, FAAH2, PIN4, ZDHHC15, ATRX, TAF9B, ITM2A, ENSG00000276892,
ENSG00000223546, AIFM1, AL139234.1, ENSG00000274775, ENSG00000290740, SMIM10L2B, SAGE1, CT45A10, GPR101, ZIC3, LINC00632, ZFP92, L1CAM-AS1, ENSG00000284987, TKTL1, TEX28, SNORA70, TAFAZZIN, GDI1, LINC02593, NDUFB4P8, CDK11A, ENSG00000227775, CFAP74, PRKCZ-AS1,
HES5, AL139246.5, ENSG00000289610, MMEL1-AS1, AL365330.1, ENSG00000233304, AL355602.1, Z98259.2, ENSG00000289893, MIR4252, Z98884.1, ENSG00000232848, SLC2A7, MIR34A, AL031291.1, FAM131C2P, ENSG00000233929, AL021920.1, AL049569.1, PADI4, KLHDC7A, MIR4695, AKR7L, RNF186-AS1, PLA2G2D,
PLA2G2F, EIF4G3, AL031005.2, ENSG00000231978, ENSG00000285752, WNT4, ENSG00000285873, LACTBL1, RCAN3AS, ENSG00000223624, SH3BGRL3, CD52, KDF1, OSTCP2, SLC9A1, ENSG00000231207, SESN2, AL137027.1, RN7SKP91, ENSG00000229167, PEF1, ENSG00000235790, AC114488.3, COL16A1, FAM229A,
TSSK3, ENSG00000254553, ZBTB8B, A3GALT2, RNA5SP42, CSMD2, GPR199P, ENSG00000238063, RNA5SP44, SNORA55, AL035404.2, HEYL, ENSG00000213172, EXO5, ENSG00000238287, MED8, PPIAP36, TSPAN1, SLC5A9, ENSG00000230585, LINC01562, TTC39A-AS1, RNA5SP48, GLIS1, ENSG00000287582,
PLPP3, FYB2, MYSM1, ENSG00000237163, AL162400.1, LINC01739, MIR4794, ENSG00000234496, AC119800.1, SGIP1, RNU6-1031P, DIRAS3, LRRC53, CRYZ, TYW3, SNORD45C, ST6GALNAC5, PTGFR, IFI44L, ENSG00000249237, MIR4423, LINC01140, RNA5SP52, BTBD8, SLC44A3,
ENSG00000233557, SNX7, ENSG00000280040, ENSG00000226822, AKNAD1, CELSR2, GSTM2, AL450468.2, ALX3, MRPL53P1, OLFML3, ENSG00000225650, SYCP1, MAB21L3, FTH1P22, AL358072.1, HMGCS2, SRGAP2C, RUMY2, RNVU1-28, RNVU1-14, AC245014.3, AC245014.1, GPHRA, NBPF25P,
NUDT17, NBPF11, RNVU1-3, ENSG00000286185, NOTCH2NLC, LOC124904411, H2BC19P, H2AC18, ENSG00000290791, SF3B4, RPL6P31, TARS2, LOC112268239, UBE2D3P3, RPS27AP6, MLLT11, AL592424.1, TIPE2, ZNF687-AS1, PI4KB, AL391069.3, MRPL9, OAZ3, LCE2A, PRR9,
S100A3, ENSG00000285779, MIR190B, AQP10, PSMD8P1, CHRNB2, LOC107985206, ENSG00000273088, MUC1, PKLR, ENSG00000203761, RAB25, IQGAP3, AL590666.4, CD1D, ENSG00000227295, PYHIN1, ACKR1, CRP, AL590560.2, CFAP45, MIR4259, ENSG00000287040, ENSG00000279430, KCNJ9,
COPA, NCSTN, SLAMF1, CD48, ARHGAP30, APOA2, MIR5187, RN7SL466P, LOC124904671, RXRG, ENSG00000224358, AL596087.3, GPA33, ADCY10, TIPRL, LOC101928596, SCYL3, ENSG00000288139, ENSG00000224896, PRRX1, FMO3, TNFSF4, RC3H1, RC3H1-DT, BRINP2,
C1orf220, ENSG00000227141, ENSG00000289573, AL078645.1, ENSG00000285847, ENSG00000286378, PTGS2, ENSG00000273129, RN7SKP156, RGS1, LOC107985241, RGS2-AS1, NEK7, ENSG00000287989, ENSG00000233410, GPR25, AC103925.1, PKP1, ENSG00000286600, LOC124904582, ENSG00000224671, MYBPH, LINC00303, ERLNC1, NFASC,
LEMD1, RAB7B, IL20, ENSG00000224260, LAMB3, TRAF3IP3, IRF6, ENSG00000289700, AL606537.1, LOC124904668, RPL7AP81, LOC105372937, ENSG00000229399, AL359979.1, SEPTIN7P13, ENSG00000291068, MIXL1, LIN9, CTSBP1, ENSG00000278180, LOC101927401, RNA5S6, RNA5S12, ACTA1, AGT,
RPS7P3, PCNX2, ENSG00000251508, AL360006.1, AL161640.1, LINC00184, AL160408.3, ENSG00000282097, LINC02971, NID1, EDARADD, AL359259.1, GREM2, MAP1LC3C, ENSG00000289439, ZNF124, NLRP3, ENSG00000226191, ENSG00000289367, OR2T10, TUBB8, AL731533.1, ENSG00000288566, ENSG00000289994, AC025822.2,
LINC00705, TUBAL3, LOC105376381, RN7SL445P, ENSG00000232807, ITIH5, GATA3, PROSER2-AS1, CCDC3, BEND7, ENSG00000227175, AL139405.1, MIR4293, LINC02643, RN7SKP37, ENSG00000279631, AL513128.3, ENSG00000277563, HIRAP1, ODAD2, LINC02652, ENSG00000217094, ENSG00000233190, ENSG00000233387, GJD4-AS1,
ENSG00000227313, ENSG00000290458, RET, ENSG00000285712, ENSG00000237590, ENSG00000278531, GPRIN2, BMS1P1, AC068898.1, VSTM4, DRGX, CHAT, AC069547.2, A1CF, ZWINT, LOC124902546, RN7SKP196, LINC00845, CABCOCO1, ENSG00000289834, AL513534.2, SRGN, HKDC1, ENSG00000280401, LINC02622,
AC073176.2, C10orf105, DUSP13B, KCNMA1, RN7SL284P, LINC00856, AL583852.1, DPY19L2P5, NRG3, AL096706.1, ENSG00000278333, LOC124902473, ENSG00000285846, CYP2C18, ENTPD1, DNTT, MORN4, NKX2-3, EBAG9P1, SEC31B, TLX1, TLX1NB, POLL, DPCD, ARMH3,
MIR146B, SUFU, CYP17A1, ENSG00000234699, SH3PXD2A-AS1, AL136119.1, LOC101927692, SLC18A2, LINC02944, AL139407.1, ENSG00000282413, LINC02930, HMX3, BX469938.1, LHPP, TCERG1L, ENSG00000279982, LINC02870, ENSG00000289633, KNDC1, AL360181.1, SPRN, NLRP6, AC131934.1, EPS8L2,
LINC02688, MOB2, FAM99A, ENSG00000230834, MIR7847, TNNT3, IGF2-AS, INS-IGF2, INS, ENSG00000275666, COX6CP18, KCNQ1-AS1, ENPP7P15, BGLT3, TRIM5, ENSG00000255390, AC027804.1, IRAG1, LINC02547, ENSG00000255400, AC013549.3, SPON1, ENSG00000253072, USH1C, MYOD1,
UEVLD, ZDHHC13, NAV2-AS3, NELL1, LUZP2, ANO3, ENSG00000254819, AL049629.1, ENSG00000220204, CIR1P3, ENSG00000255109, HSD17B12, ACCSL, AC010768.2, LINC02704, CHST1, FREY1, F2, AC021573.1, ENSG00000283338, AC090559.2, KBTBD4, FOLH1, SERPING1, MIR130AHG,
OR9Q1, GLYAT, ENSG00000289621, GLYATL1, AP002358.1, LOC102723575, TCN1, MS4A13, MS4A10, CD6, AP003559.1, LOC101927495, CHRM1-AS1, ENSG00000271100, AP006333.1, AP003774.1, ENSG00000289058, MIR192, MIR194-2, GPHA2, ENSG00000290061, ENSG00000278217, CST6, CNIH2, ENSG00000245156,
AP001107.2, RNU4-39P, AP003419.2, ENPP7P7, MIR6753, AP002807.1, AP003071.4, MRGPRF-AS1, SMIM38, MYEOV, AP003555.1, AP001271.1, ENSG00000280089, ENPP7P8, ENSG00000291247, NUMA1-AS1, ENSG00000256633, ENSG00000256681, ENSG00000286943, SLCO2B1, SERPINH1, INTS4, ENSG00000288853, FAM181B, LOC124902727,
GRM5, MIR1261, IZUMO1R, ENSG00000288789, AP000820.2, MIR1260B, LINC02737, CEP126, ENSG00000281655, WTAPP1, C11orf65, ENSG00000289465, LOC124902752, LAYN, ENSG00000214264, LINC02763, ENSG00000289230, AP003174.1, LNC-RHL1, BACE1, LOC105369515, DSCAML1, SCN2B, ENSG00000254621, DRC12,
AP001360.1, TRIM29, MIR125B1, UBASH3B, AP002762.3, ENSG00000254941, AP003501.1, HEPN1, LOC403312, ENSG00000257271, LOC105369558, LOC101929473, LINC02098, KCNJ1, ENSG00000254842, LINC02743, B3GAT1, ENSG00000285735, IQSEC3, LOC102723544, SLC6A13, RNU7-103P, LINC00942, ENSG00000287698, ENSG00000256721,
KCNA6-AS1, NTF3, CD27, IFFO1, ACRBP, ING4, AC125494.1, C1R, C1RL, C1RL-AS1, LOC100419928, AC006517.2, SLC2A3, HSPD1P12, C3AR1, AC092746.1, CLEC7A, LINC01252, RNU7-60P, ENSG00000271215, RPL13AP20, MIR614, LINC01559, RN7SKP134, ART4,
KCNJ8, SSPN-AS1, AC087257.1, ENSG00000257599, TMTC1, ENSG00000233381, ENSG00000242314, ALG10, RNA5SP357, LINC02963, LINC02406, ADAMTS20, AC004466.1, ENSG00000269514, ZNF641, AC090115.1, PRKAG1, KCNH3, AC020612.4, ENSG00000258104, AC025154.1, RN7SL519P, KRT80, KRT85, KRT75,
KRT3, KRT4, ENSG00000257389, ENSG00000241146, SOAT2, SP7, HOXC12, AC023794.6, MUCL1, PYM1, RPL41, TAC3, LRP1-AS, KIF5A, ENSG00000257288, LOC100419700, MIR548C, MIR548Z, RPSAP52, ENSG00000256083, LINC02408, ENSG00000251301, MYRFL, PTPRR, TPH2,
BBS10, RPL26P32, ACSS3, LOC100129589, RPS4XP15, ENSG00000289384, LUM, ENSG00000258125, LINC02404, ENSG00000205056, AC073655.3, AC073655.2, LINC02410, ENSG00000289949, ENSG00000287454, ENSG00000225185, ENSG00000258288, WASHC3, AC084364.3, AC089983.2, TXNRD1-AS1, NUAK1, ENSG00000277715, WSCD2, TMEM119,
AC087893.2, KCTD10, GLTP, AC007834.1, AC084876.1, MYL2, ENSG00000257767, HECTD4, SDSL, ENSG00000257359, ENSG00000257476, AC079384.2, AC125603.3, AC125603.1, AC026367.3, HSPB8, TMEM233, MSI1, ENSG00000239881, RNF10, LOC128071547, MIR7107, HCAR2, COPS5P2, ENSG00000278861,
TCTN2, AC068790.6, ENSG00000279071, AC122688.2, ENSG00000280117, AC122688.5, ENSG00000279462, LINC02372, LOC105370061, ENSG00000249345, MIR3612, TMEM132D, LINC02418, PIWIL1, ENSG00000279581, ULK1, ENSG00000255916, LRCOL1, P2RX2, RNA5SP379, RNA5SP24, LOC107984132, ENSG00000234894, ENSG00000236834, ANKRD26P3,
MICU2, ENSG00000289217, ENSG00000233440, LOC124903135, MIR2276, ENSG00000234627, PABPC3, ENSG00000289006, ATP8A2, ENSG00000180803, ENSG00000122043, ENSG00000232117, MEDAG, SOHLH2, AL157932.1, ENSG00000229928, AL512506.1, ENSG00000139656, SNORA31B, ENSG00000205105, ITM2B, ENSG00000287599, AL158195.1, ENSG00000279677, MRPS31P5,
ENSG00000250299, ENSG00000273784, CNMD, ENSG00000288765, PCDH17, LOC100288208, ENSG00000226240, SLITRK5, MIR4500HG, ENSG00000289204, DCT, ENSG00000289887, OXGR1, FTLP8, ENSG00000285448, NALCN, FGF14-IT1, FGF14-AS2, MYO16, ENSG00000236053, LOC101927712, ENSG00000279237, COL4A2, COL4A1, ENSG00000289010,
AL353704.2, ENSG00000233644, AL356752.1, AL356740.1, PROZ, SLC9D1, OR4Q3, TEP1, RNASE6, RPGRIP1, SALL2, TRAV20, TRDV2, TRDD3, TRAJ50, TRAJ49, TRAJ28, TRAJ27, ABHD4, AC243965.2, DHRS4L2, AL136419.3, FITM1, ENSG00000289979, ADCY4,
NOVA1, MIR4307HG, ENSG00000286479, ENSG00000257126, NUBPL, ENSG00000257155, EAPP, AL133163.2, ENSG00000289903, TRAPPC6B, ENSG00000258636, ENSG00000289436, ENSG00000258406, MDGA2, AL358334.3, LINC00640, AL358332.1, NID2, AL163953.1, ENSG00000258469, LOC124903324, ENSG00000258658, SIX6, ENSG00000258989, ENSG00000186369,
AL390816.2, AL355076.2, MIR5694, AL133313.1, ENSG00000258531, AL133445.2, ENSG00000259033, AC004817.3, AC004817.5, ZFYVE1, AC005280.2, ENSG00000285006, ACOT1, COQ6, FAM161B, ENSG00000258425, ENSG00000288762, LINC01629, CEP128, AL049775.2, GPR65, EFCAB11, ENSG00000259053, AL135818.2, AL133240.1,
LINC02833, ENSG00000258595, AL122023.1, IFI27L2, SERPINA6, SERPINA3, AL356017.1, AL133467.2, TCL1B, AL137786.2, LINC02325, LOC105370654, AL162151.3, ENSG00000235785, RNU1-47P, LINC00523, ENSG00000275161, MIR770, MIR379, MIR494, MIR1193, ENSG00000259023, LINC02314, DIO3OS, DIO3,
ENSG00000259161, MIR4309, ENSG00000289862, AMN, ENSG00000259515, EXOC3L4, ENSG00000270705, AL161669.3, AL132712.2, IGHD3-3, ENSG00000254279, IGHV4-4, IGHV3-7, IGHV3-15, IGHV4-30-2, IGHV4-34, IGHV4-61, IGHV3-72, NDN, ENSG00000214265, SNURF, AC100836.1, ENSG00000260159, HERC2P9, ENSG00000291259,
AC174469.1, ENTREP2, LCIIAR, ARHGAP11B-DT, ARHGAP11B, LINC02352, SCG5, AC123768.5, ENSG00000261559, ENSG00000259269, PAK6-AS1, PHGR1, ENSG00000259405, CHAC1, PLA2G4B, LOC105370792, SPTBN5, PLA2G4D, CAPN3, AC090510.2, EPB42, CKMT1B, TRIM69, DUOXA1, AC051619.4,
SLC12A1, CTXN2, SECISBP2L, COPS2, ENSG00000259467, ENSG00000259531, FGF7, RPL32P30, ARPP19, LOC107983981, LINC00926, ENSG00000240934, MIR2116, RORA-AS2, C2CD4B, ENSG00000291020, FBXL22, AC103691.1, SNORA24B, MEGF11, CALML4, AC027088.5, AC027088.2, ENSG00000259215, MIR629,
AC026583.1, ENSG00000259532, NR2E3, GRAMD2A, LINC02259, RN7SL853P, NPTN-IT1, PML, RN7SL429P, CYP11A1, ENSG00000261821, MIR4513, ENSG00000260483, ENSG00000275645, PTPN9, RCN2, RN7SL278P, PSTPIP1, AC090260.1, ENSG00000290426, ENSG00000270919, MIR5572, ENSG00000277782, ENSG00000259461, BNC1,
AC115102.1, AC021739.5, MRPS11, MRPL46, ENSG00000260123, RN7SL736P, IQGAP1, LOC105370969, ENSG00000289066, ST8SIA2, ENSG00000289017, ENSG00000258754, ENSG00000258785, NOP35P1, AC024651.2, PGPEP1L, ENSG00000261054, HSP90B2P, ENSG00000259356, ASB7, AC015712.7, ENSG00000289271, OR4F13P, DDX11L10, ENSG00000260803,
HBZP1, HBQ1, PDIA2, ENSG00000230428, MIR3176, NHLRC4, ENSG00000279255, MSLNL, GNG13, PRSS29P, TPSP2, AL031600.3, TMEM204, ENSG00000280062, MIR4516, ENSG00000260272, ENSG00000279520, PRSS27, PRSS30P, PRSS22, AC003965.2, OR1F2P, GLIS2-AS1, ENSG00000280063, ENSG00000275515,
NAGPA-AS1, C16orf89, ENPP7P14, RBFOX1, AC007223.1, AC027277.2, AC133065.1, AC007014.2, SOCS1, LOC105371083, AC130650.2, AC130651.1, NOMO3, ENSG00000279620, XYLT1, RPS15A, COQ7, COQ7-DT, GPR139, ACSM1, THUMPD1, AC005632.3, SDR42E2, SCNN1B, ARHGAP17,
ENSG00000260714, LCMT1, IL21R-AS1, LOC124900376, APOBR, SULT1A2, ENSG00000198106, ENSG00000289029, SPN, AC116348.1, ZNF629, PRSS36, PYDC1, ITGAX, AC026471.4, TGFB1I1, ENSG00000280132, AC074050.2, CLUHP3, ENSG00000260909, PHKB, ITFG1, LINC02133, AC007603.1, LOC124903770,
ENSG00000260249, AC025810.1, AC009166.1, ENSG00000261047, LOC102723323, CHD9NB, AC007342.5, RBL2, AC007491.1, IRX5, ENSG00000289307, AC007336.2, ENSG00000279030, LPCAT2, CES1, AC007495.1, ENSG00000260549, ENSG00000291105, ENSG00000205360, MT1G, MT1H, CFAP69P1, ENSG00000260828, AC018552.3, ENSG00000260658,
ENSG00000280163, TPPP3, NRN1L, LCAT, ENSG00000262962, AC020978.5, MIR6773, RNU6-1262P, RNU4-30P, SMPD3, AC099521.3, LOC124903808, TMED6, ENSG00000259900, CLEC18C, ENSG00000247228, TLE7, AC009127.1, ZFHX3-AS1, ENSG00000240338, LOC100506281, ENSG00000280152, LINC02125, WWOX-AS2, LOC112268165,
PKD1L2, ENSG00000279841, ENSG00000289733, HSD17B2, CDH13, AC099506.3, AC009063.3, ADAD2, AC010551.3, ENSG00000261471, CRISPLD2, AC092275.1, GSE1-AS1, ENSG00000260944, FOXL1, ENSG00000289423, ENSG00000289336, AC010531.7, JPH3, ANKRD11-DT, DPEP1, SCGB1C2, SERPINF1, ENSG00000262445, ENSG00000262519,
ENSG00000280254, GLTPD2, C17orf107, MIR6864, ENSG00000227495, TEKT1, AC003688.2, TMEM95, AC026954.3, ENSG00000277957, EFNB3, SCARNA21, ARHGEF15, AC087501.2, TMEM238L, PIRT, ENSG00000284876, DNAH9, MIR548H3, AC005304.2, ENSG00000230647, RPL23AP76, TVP23C, TVP23C-CDRT4, SNORA74

Transcription factor: MAX (MYC associated transcriptional regulator X)
